Organism: Homo sapiens
Source: Enrichr library DisGeNET
Set type: genes associated with a disease
Resource: https://www.disgenet.org

Genes (16):
AGER, BDNF, CACNA2D1, CXCR4, CYP17A1, GAL, GFRA1, GRM5, HMGB1, HTR2C, NTRK1, OPRM1, SCN10A, SCN9A, TAC1, TNF

Gene list: Nerve Pain
